Set: PAX5
Species: Homo sapiens
Database: Harmonizome dataset Pathway Commons Protein-Protein Interactions
Description: paired box 5. This gene encodes a member of the paired box (PAX) family of transcription factors. The central feature of this gene family is a novel, highly conserved DNA-binding motif, known as the paired box. Paired box transcription factors are important regulators in early development, and alterations in the expression of their genes are thought to contribute to neoplastic transformation. This gene encodes the B-cell lineage specific activator protein that is expressed at early, but not late stages of B-cell differentiation. Its expression has also been detected in developing CNS and testis and so the encoded protein may also play a role in neural development and spermatogenesis. This gene is located at 9p13, which is involved in t(9;14)(p13;q32) translocations recurring in small lymphocytic lymphomas of the plasmacytoid subtype, and in derived large-cell lymphomas. This translocation brings the potent E-mu enhancer of the IgH gene into close proximity of the PAX5 promoter, suggesting that the deregulation of transcription of this gene contributes to the pathogenesis of these lymphomas. Alternative splicing results in multiple transcript variants encoding different isoforms. [provided by RefSeq, Jul 2013] (NCBI Entrez Gene Database, 5079)
Link: http://www.ncbi.nlm.nih.gov/gene/5079
Set type: interacting protein
Association: protein-protein associations from low-throughput or high-throughput protein-protein interaction data
Measurement: association by data aggregation

Genes (14):
CREBBP, DAXX, EBF1, EP300, ETS1, ID2, ID3, KMT2A, KPNA1, KPNA2, MYB, RB1, RUNX1, TBP
